Organism: Homo sapiens
Source: Comparative Toxicogenomics Database

Marker or mechanism genes (7):
- ATP1A1 (ATPase Na+/K+ transporting subunit alpha 1): PMID 21269433
- ESPN (espin): PMID 15286153
- GSTP1 (glutathione S-transferase pi 1): PMID 18776599
- GSTZ1 (glutathione S-transferase zeta 1): PMID 18776599
- NOS3 (nitric oxide synthase 3): PMID 18776599
- OC90 (otoconin 90): PMID 21269433
- SRRM4 (serine/arginine repetitive matrix 4): PMID 17613114

Disease: Vestibular Diseases
Identifier: MESH:D015837
